Set: octanoic acid
Species: Homo sapiens
Database: Harmonizome dataset CTD Gene-Chemical Interactions
Link: http://ctdbase.org/detail.go?type=chem&acc=C031492
Set type: chemical
Association: gene-chemical associations by manual literature curation
Measurement: association by literature curation

Genes (7):
CAV1, MAPK14, NR1H2, PPARG, SLC22A6, PPARA, ADH5
